DNAI1 (Homo sapiens): relations recorded in MSigDB transcription factor motif sets

DNAI1 has its expression controlled by ATF3; ELK1; GABPA; GABPB2; GTF3A; KLF12; LEF1; MAFG; MAZ; MIF; MTF1; NRF1; PAX8; POU3F2; RFX1; SP1; SPI1; TCF3; TFAP4; TP53.